Organism: Danio rerio
Source: Alliance of Genome Resources disease annotations
Evidence codes: IEA electronic annotation

Associated genes (2):
- tp53 (tumor protein p53): implicated via orthology, IEA based on TP53 (Hsa)
- sox2 (SRY-box transcription factor 2): implicated via orthology, IEA based on SOX2 (Hsa)

Further genes annotated to more specific terms (11):
prdm1c, smarcb1a, si:ch211-241b2.5, clu, smarcb1b, prdm1b, stat3, gpx3, abcb4, fas, prdm1a

Disease: nasal cavity cancer
A respiratory system cancer that is located in the nasal cavity.
Identifier: DOID:10811
Synonyms: malignant neoplasm of nasal cavities; malignant tumor of the nasal cavity
Parent terms: is a respiratory system cancer; is a nasal cavity disease; is a Sinonasal Neoplasms
Child terms with annotated genes: nasal type extranodal NK/T-cell lymphoma (8); nasal cavity carcinoma (3)
